# Glomerulonephritis

Organism: Homo sapiens
Source: Enrichr library Rare Diseases AutoRIF Gene Lists
Set type: genes associated with a disease
Resource: https://amp.pharm.mssm.edu/geneshot/

Genes (104):
- ABO (ABO, alpha 1-3-N-acetylgalactosaminyltransferase and alpha 1-3-galactosyltransferase)
- ACE (angiotensin I converting enzyme)
- ACR (acrosin)
- ACTN4 (actinin alpha 4)
- AGT (angiotensinogen)
- ALB (albumin)
- ANG (angiogenin)
- APOL1 (apolipoprotein L1)
- BAD (BCL2 associated agonist of cell death)
- BAX (BCL2 associated X, apoptosis regulator)
- BCR (BCR activator of RhoGEF and GTPase)
- C1GALT1 (core 1 synthase, glycoprotein-N-acetylgalactosamine 3-beta-galactosyltransferase 1)
- C3 (complement C3)
- C4B (complement C4B (Chido/Rodgers blood group))
- C5 (complement C5)
- CASP1 (caspase 1)
- CASP3 (caspase 3)
- CAST (calpastatin)
- CCL2 (C-C motif chemokine ligand 2)
- CCL5 (C-C motif chemokine ligand 5)
- CCN2 (cellular communication network factor 2)
- CD14 (CD14 molecule)
- CD19 (CD19 molecule)
- CD34 (CD34 molecule)
- CD4 (CD4 molecule)
- CD40 (CD40 molecule)
- CD44 (CD44 molecule (IN blood group))
- CD68 (CD68 molecule)
- CD80 (CD80 molecule)
- CFH (complement factor H)
- CFHR5 (complement factor H related 5)
- CGN (cingulin)
- COL4A3 (collagen type IV alpha 3 chain)
- COL4A4 (collagen type IV alpha 4 chain)
- COL4A5 (collagen type IV alpha 5 chain)
- CRP (C-reactive protein)
- CXCL1 (C-X-C motif chemokine ligand 1)
- CXCL10 (C-X-C motif chemokine ligand 10)
- EGF (epidermal growth factor)
- EGFR (epidermal growth factor receptor)
- FAS (Fas cell surface death receptor)
- FH (fumarate hydratase)
- FOXP3 (forkhead box P3)
- GAL (galanin and GMAP prepropeptide)
- GAN (gigaxonin)
- GNS (glucosamine (N-acetyl)-6-sulfatase)
- HAVCR1 (hepatitis A virus cellular receptor 1)
- HEBP1 (heme binding protein 1)
- HLA-DQA1 (major histocompatibility complex, class II, DQ alpha 1)
- HLA-DRB1 (major histocompatibility complex, class II, DR beta 1)
- HMGB1 (high mobility group box 1)
- HP (haptoglobin)
- ICAM1 (intercellular adhesion molecule 1)
- IL10 (interleukin 10)
- IL17C (interleukin 17C)
- IL18 (interleukin 18)
- IL6 (interleukin 6)
- INF2 (inverted formin 2)
- INS (insulin)
- KIT (KIT proto-oncogene, receptor tyrosine kinase)
- LCN2 (lipocalin 2)
- MEST (mesoderm specific transcript)
- MLN (motilin)
- MOK (MOK protein kinase)
- MPO (myeloperoxidase)
- MSC (musculin)
- MTOR (mechanistic target of rapamycin kinase)
- MYD88 (MYD88 innate immune signal transduction adaptor)
- MYH9 (myosin heavy chain 9)
- NFE2L2 (NFE2 like bZIP transcription factor 2)
- NLRP3 (NLR family pyrin domain containing 3)
- NPHS1 (NPHS1 adhesion molecule, nephrin)
- NPHS2 (NPHS2 stomatin family member, podocin)
- NTS (neurotensin)
- PCNA (proliferating cell nuclear antigen)
- PIGN (phosphatidylinositol glycan anchor biosynthesis class N)
- PKD2 (polycystin 2, transient receptor potential cation channel)
- PLA2R1 (phospholipase A2 receptor 1)
- PLAUR (plasminogen activator, urokinase receptor)
- POLE (DNA polymerase epsilon, catalytic subunit)
- POMC (proopiomelanocortin)
- REN (renin)
- RHO (rhodopsin)
- SMAD2 (SMAD family member 2)
- SMAD3 (SMAD family member 3)
- SRC (SRC proto-oncogene, non-receptor tyrosine kinase)
- SRI (sorcin)
- STAT3 (signal transducer and activator of transcription 3)
- SYK (spleen associated tyrosine kinase)
- SYNPO (synaptopodin)
- TG (thyroglobulin)
- TGFB1 (transforming growth factor beta 1)
- THSD7A (thrombospondin type 1 domain containing 7A)
- THY1 (Thy-1 cell surface antigen)
- TLR3 (toll like receptor 3)
- TLR4 (toll like receptor 4)
- TLR7 (toll like receptor 7)
- TLR9 (toll like receptor 9)
- TNF (tumor necrosis factor)
- TNFSF12 (TNF superfamily member 12)
- TNFSF13B (TNF superfamily member 13b)
- TRPC6 (transient receptor potential cation channel subfamily C member 6)
- VIP (vasoactive intestinal peptide)
- WT1 (WT1 transcription factor)
